# Fluid shear stress and atherosclerosis

Organism: Mus musculus
Source: miEAA, KEGG mature

microRNAs (228):
mmu-miR-93-5p, mmu-miR-16-5p, mmu-miR-883a-5p, mmu-miR-105, mmu-miR-466e-3p, mmu-miR-126a-5p, mmu-miR-3077-3p, mmu-miR-669m-3p, mmu-miR-203-5p, mmu-miR-125b-5p, mmu-miR-101b-3p, mmu-miR-17-3p, mmu-miR-451a, mmu-miR-470-5p, mmu-miR-1224-5p, mmu-miR-19a-3p, mmu-miR-466d-3p, mmu-miR-878-5p, mmu-miR-1968-5p, mmu-miR-10a-5p, mmu-miR-211-5p, mmu-miR-362-3p, mmu-miR-1195, mmu-miR-15a-5p, mmu-miR-1b-5p,
mmu-miR-185-5p, mmu-miR-297b-3p, mmu-miR-101a-3p, mmu-miR-223-3p, mmu-miR-3095-5p, mmu-miR-1264-3p, mmu-miR-335-5p, mmu-miR-5101, mmu-miR-137-3p, mmu-miR-342-5p, mmu-miR-324-3p, mmu-miR-292a-5p, mmu-miR-511-5p, mmu-miR-138-5p, mmu-miR-1a-3p, mmu-miR-466f-3p, mmu-miR-466e-5p, mmu-miR-466a-5p, mmu-miR-434-3p, mmu-miR-351-5p, mmu-miR-1192, mmu-miR-466j, mmu-miR-200c-3p, mmu-miR-466m-5p, mmu-miR-20b-5p,
mmu-miR-96-5p, mmu-miR-1907, mmu-miR-338-5p, mmu-miR-141-3p, mmu-miR-377-3p, mmu-miR-344e-3p, mmu-miR-5135, mmu-miR-148a-3p, mmu-miR-135b-5p, mmu-miR-200c-5p, mmu-miR-135a-5p, mmu-miR-19b-3p, mmu-miR-546, mmu-miR-200b-3p, mmu-miR-152-3p, mmu-miR-133a-3p, mmu-miR-212-3p, mmu-miR-199a-3p, mmu-miR-17-5p, mmu-miR-344f-3p, mmu-miR-126a-3p, mmu-miR-466l-3p, mmu-miR-330-5p, mmu-miR-200a-3p, mmu-miR-543-3p,
mmu-miR-322-5p, mmu-miR-466m-3p, mmu-miR-214-3p, mmu-miR-686, mmu-miR-758-3p, mmu-miR-150-5p, mmu-miR-148b-3p, mmu-miR-5114, mmu-miR-183-5p, mmu-miR-22-3p, mmu-miR-9-5p, mmu-miR-29a-3p, mmu-miR-450b-5p, mmu-miR-1955-3p, mmu-miR-297a-5p, mmu-miR-290a-5p, mmu-miR-300-3p, mmu-miR-1197-3p, mmu-miR-3098-3p, mmu-miR-709, mmu-miR-144-3p, mmu-miR-448-3p, mmu-miR-149-5p, mmu-miR-27a-3p, mmu-miR-680,
mmu-miR-34a-5p, mmu-miR-411-3p, mmu-miR-1906, mmu-miR-122-5p, mmu-miR-466i-5p, mmu-miR-291b-3p, mmu-miR-466p-3p, mmu-miR-327, mmu-miR-296-3p, mmu-miR-205-5p, mmu-miR-106a-5p, mmu-miR-429-3p, mmu-miR-301b-3p, mmu-miR-3105-3p, mmu-miR-203-3p, mmu-miR-204-5p, mmu-miR-26a-5p, mmu-miR-7a-5p, mmu-miR-106b-5p, mmu-miR-503-5p, mmu-miR-136-5p, mmu-miR-3106-5p, mmu-let-7b-5p, mmu-miR-30e-5p, mmu-miR-381-3p,
mmu-miR-146b-5p, mmu-miR-3470a, mmu-miR-342-3p, mmu-miR-466a-3p, mmu-miR-449a-5p, mmu-miR-340-5p, mmu-miR-677-5p, mmu-miR-690, mmu-miR-29b-3p, mmu-miR-370-3p, mmu-miR-339-5p, mmu-miR-208a-5p, mmu-miR-343, mmu-miR-466n-5p, mmu-miR-5133, mmu-miR-326-3p, mmu-miR-190a-5p, mmu-miR-143-3p, mmu-miR-92a-3p, mmu-miR-127-5p, mmu-miR-344d-3p, mmu-miR-669f-3p, mmu-miR-3089-5p, mmu-miR-669m-5p, mmu-miR-350-3p,
mmu-miR-1904, mmu-miR-466c-3p, mmu-miR-195a-5p, mmu-miR-466b-3p, mmu-miR-335-3p, mmu-miR-132-3p, mmu-miR-410-3p, mmu-miR-21a-5p, mmu-miR-706, mmu-miR-1894-5p, mmu-miR-216a-5p, mmu-miR-31-5p, mmu-miR-10b-5p, mmu-miR-181a-5p, mmu-miR-29c-3p, mmu-miR-466o-3p, mmu-miR-425-5p, mmu-miR-1198-5p, mmu-miR-761, mmu-miR-3473c, mmu-miR-1187, mmu-miR-669b-5p, mmu-miR-92a-2-5p, mmu-miR-466h-5p, mmu-miR-3064-5p,
mmu-miR-875-5p, mmu-miR-124-3p, mmu-miR-466p-5p, mmu-miR-1190, mmu-miR-27b-3p, mmu-miR-155-5p, mmu-miR-362-5p, mmu-miR-467g, mmu-miR-873a-5p, mmu-miR-539-3p, mmu-miR-29b-1-5p, mmu-miR-466l-5p, mmu-miR-1306-5p, mmu-miR-33-5p, mmu-miR-141-5p, mmu-miR-103-3p, mmu-miR-5098, mmu-miR-320-3p, mmu-miR-216b-5p, mmu-miR-298-5p, mmu-miR-703, mmu-miR-1960, mmu-miR-466f, mmu-miR-210-3p, mmu-miR-466i-3p,
mmu-miR-495-3p, mmu-miR-466d-5p, mmu-miR-466k, mmu-miR-467f, mmu-miR-3085-3p, mmu-miR-24-3p, mmu-miR-466n-3p, mmu-miR-7b-5p, mmu-miR-3572-3p, mmu-miR-1199-5p, mmu-miR-511-3p, mmu-miR-499-5p, mmu-miR-665-3p, mmu-miR-146a-5p, mmu-miR-329-3p, mmu-miR-34b-5p, mmu-miR-692, mmu-miR-125a-5p, mmu-miR-15b-5p, mmu-miR-182-5p, mmu-miR-129-5p, mmu-miR-20a-5p, mmu-miR-151-5p, mmu-miR-466f-5p, mmu-miR-497a-5p,
mmu-miR-804, mmu-miR-3068-5p, mmu-miR-3475-3p
